Organism: Mus musculus
Source: Enrichr library MGI Mammalian Phenotype Level 4 2024
Set type: genes associated with a phenotype
Resource: http://www.informatics.jax.org/

Genes (27):
Actc1, Foxp1, Fxr1, Myh6, Ncoa6, Tgm2, Des, Xirp2, Srsf10, Ryr2, Rbpj, Hif1a, Igf2r, Adm, Sall4, Foxh1, Calcrl, Abi1, Vcam1, Notch1, Nf1, Mybpc3, Nkx2-5, Grk2, Bin1,
Ppp1r13l, Htr2b

Gene set: Disorganized Myocardium MP:0002190
